Organism: Gallus gallus
Source: Gene Ontology annotations
Aspect: biological process
Evidence codes: IBA biological aspect of ancestor; IEA electronic annotation

Genes annotated directly (2):
- FA2H (fatty acid 2-hydroxylase): involved in, IEA
- UGCG (UDP-glucose ceramide glucosyltransferase): involved in, IBA; IEA

GO term: glucosylceramide biosynthetic process
The chemical reactions and pathways resulting in the formation of glucosylceramides, any compound composed of a ceramide backbone covalently linked to a glucose. The glucose can be further elongated with the sequential addition of various carbohydrate units.
Identifier: GO:0006679
Synonyms: glucosylceramide anabolism; glucosylceramide biosynthesis; glucosylceramide formation; glucosylceramide synthesis
Parent terms: is a glucosylceramide metabolic process; is a glycosphingolipid biosynthetic process; is a ceramide biosynthetic process
